# UDP-glucuronate biosynthetic process

Organism: Macaca mulatta
Source: Gene Ontology annotations
Aspect: biological process
Evidence codes: IEA electronic annotation

The chemical reactions and pathways resulting in the formation of UDP-glucuronate, a substance composed of glucuronic acid in glycosidic linkage with uridine diphosphate.

Genes annotated directly (1):
- UGDH (UDP-glucose 6-dehydrogenase): involved in, IEA

Identifier: GO:0006065
Synonyms: UDP-glucuronate anabolism; UDP-glucuronate biosynthesis; UDP-glucuronate formation; UDP-glucuronate synthesis
Parent terms: is a nucleotide-sugar biosynthetic process; is a carboxylic acid biosynthetic process; is a UDP-glucuronate metabolic process
